Organism: Arabidopsis thaliana
Source: Gene Ontology annotations
Aspect: biological process
Evidence codes: IBA biological aspect of ancestor; IEA electronic annotation; IMP mutant phenotype

Genes annotated directly (2):
- AT2G45060 (alanine-tRNA ligase): involved in, IEA
- AT4G26410 (chromosome-associated kinesin): involved in, IMP PMID:26528314; IEA; IBA

Further genes annotated to more specific terms (1):
TOR

GO term: regulation of glucose mediated signaling pathway
Any process that modulates the frequency, rate or extent of glucose mediated signaling pathway.
Identifier: GO:1902659
Synonyms: regulation of glucose mediated signalling
Parent terms: is a regulation of signal transduction
Regulates: regulates glucose mediated signaling pathway
Child terms with annotated genes: positive regulation of glucose mediated signaling pathway (1)
